Transcriptional cascade regulating adipogenesis
Homo sapiens, Harmonizome dataset WikiPathways Pathways 2024

Link: https://www.wikipathways.org/pathways/WP4211.html
Set type: pathway
Association: protein-pathway associations from curated pathways
Measurement: association by literature curation

Genes (13):
- CEBPA (CCAAT enhancer binding protein alpha)
- CEBPB (CCAAT enhancer binding protein beta)
- CEBPD (CCAAT enhancer binding protein delta)
- CEBPG (CCAAT enhancer binding protein gamma)
- DDIT3 (DNA damage inducible transcript 3)
- EGR2 (early growth response 2)
- GATA2 (GATA binding protein 2)
- GATA3 (GATA binding protein 3)
- KLF15 (KLF transcription factor 15)
- KLF2 (KLF transcription factor 2)
- KLF5 (KLF transcription factor 5)
- PPARG (peroxisome proliferator activated receptor gamma)
- SREBF1 (sterol regulatory element binding transcription factor 1)
